Relations of Homo sapiens TMCO1 in curated interaction databases, through Pathway Commons

TMCO1 interacts with A4GNT (BioGRID) [PMID 33961781]; ABCC1 (BioGRID) [PMID 22939629]; AFG3L2 (BioGRID) [PMID 26344197]; AMFR (BioGRID) [PMID 35121659]; APLNR (BioGRID) [PMID 33961781]; ASPH (BioGRID) [PMID 33961781]; ATP1A1 (BioGRID) [PMID 26344197]; ATP2A1 (BioGRID) [PMID 34079125]; ATP2A3 (BioGRID) [PMID 33961781]; ATP5PB (BioGRID) [PMID 26344197]; ATXN3 (IntAct/BioGRID) [PMID 26496610]; AURKA (BioGRID) [PMID 32989298]; AURKB (BioGRID) [PMID 31586073]; B3GAT1 (BioGRID) [PMID 34079125]; BCAP31 (BioGRID) [PMID 34079125]; BRDT (BioGRID) [PMID 30554943]; CAND1 (BioGRID) [PMID 26344197]; CANX (BioGRID) [PMID 35271311]; CAPZB (BioGRID) [PMID 35271311]; CCDC47 (BioGRID) [PMID 32820719, 35271311]; CCNF (BioGRID) [PMID 36114006]; CCR6 (BioGRID) [PMID 33961781]; CD274 (BioGRID) [PMID 32941674]; CDC42 (BioGRID) [PMID 31871319]; CENPA (IntAct/BioGRID) [PMID 26496610].
TMCO1 interacts with CFTR (IntAct) [PMID 36012204]; CIT (BioGRID) [PMID 31586073]; CKAP4 (BioGRID) [PMID 34079125]; CLDND1 (BioGRID) [PMID 33961781]; CLTC (BioGRID) [PMID 26344197]; CLUAP1 (BioGRID) [PMID 29615496]; CMKLR1 (BioGRID) [PMID 33961781]; CYC1 (BioGRID) [PMID 26344197]; DDRGK1 (BioGRID) [PMID 32807901]; DDX39A (BioGRID) [PMID 26344197]; DERL1 (BioGRID) [PMID 34079125]; DUSP22 (BioGRID) [PMID 27432908]; DUSP6 (BioGRID) [PMID 27432908]; EGLN3 (BioGRID) [PMID 26972000]; ELAVL1 (BioGRID) [PMID 19322201]; ELOVL5 (BioGRID) [PMID 34079125]; EMC3 (BioGRID) [PMID 35271311]; ENTPD2 (BioGRID) [PMID 33961781]; ESR1 (IntAct/BioGRID) [PMID 31527615]; ESR2 (BioGRID) [PMID 29509190]; EYA2 (BioGRID) [PMID 27432908]; F2RL1 (BioGRID) [PMID 33961781]; FAM177B (IntAct/BioGRID) [PMID 30021884]; FBXO6 (BioGRID) [PMID 22268729]; FFAR1 (BioGRID) [PMID 33961781].
TMCO1 interacts with FOXA1 (BioGRID) [PMID 30572598]; FPR1 (BioGRID) [PMID 33961781]; FPR2 (BioGRID) [PMID 33961781]; FZR1 (BioGRID) [PMID 33306668]; GAA (BioGRID) [PMID 33961781]; GH1 (IntAct) [PMID 17353931]; GJD3 (BioGRID) [PMID 34079125]; GPR17 (BioGRID) [PMID 33961781]; GPR182 (BioGRID) [PMID 33961781]; GPR35 (BioGRID) [PMID 33961781]; GSTK1 (IntAct) [PMID 17353931]; HIF1AN (IntAct/BioGRID) [PMID 26972000]; HSCB (IntAct/BioGRID) [PMID 28380382]; HSD17B11 (BioGRID) [PMID 34079125]; HSD17B12 (BioGRID) [PMID 26344197]; JUN (IntAct) [PMID 25609649]; KIF14 (IntAct/BioGRID) [PMID 26496610]; KMT2A (IntAct/BioGRID) [PMID 30021884]; KNL1 (IntAct/BioGRID) [PMID 30021884]; KPNA3 (BioGRID) [PMID 26344197]; KRAS (IntAct/BioGRID) [PMID 30194290]; KRT26 (IntAct) [PMID 32296183]; LAMP2 (BioGRID) [PMID 34079125]; LAMP3 (BioGRID) [PMID 34079125]; LAMTOR3 (BioGRID) [PMID 22939629].
TMCO1 interacts with LMBR1L (BioGRID) [PMID 31073040]; LPAR2 (BioGRID) [PMID 33961781]; LRRC25 (BioGRID) [PMID 33961781]; LRRK2 (IntAct) [PMID 31046837]; MAPK6 (IntAct/BioGRID) [PMID 26972000]; MAPT (IntAct) [PMID 35063084]; MARCKS (BioGRID) [PMID 34079125]; MCM2 (BioGRID) [PMID 25963833]; MFSD11 (BioGRID) [PMID 33961781]; MGARP (BioGRID) [PMID 33961781]; MPHOSPH9 (IntAct/BioGRID) [PMID 30021884]; NAAA (BioGRID) [PMID 33961781]; NCLN (BioGRID) [PMID 32820719, 35271311]; NOMO1 (BioGRID) [PMID 32820719]; NOMO3 (BioGRID) [PMID 32820719]; NPC1 (BioGRID) [PMID 33144569]; NRAS (IntAct/BioGRID) [PMID 30194290]; NUP35 (BioGRID) [PMID 32344865]; OPALIN (BioGRID) [PMID 33961781]; OTULINL (BioGRID) [PMID 31056421]; P2RY2 (BioGRID) [PMID 33961781]; P2RY8 (BioGRID) [PMID 33961781]; PANX1 (BioGRID) [PMID 34079125]; PDHB (BioGRID) [PMID 26344197]; PGRMC1 (BioGRID) [PMID 35271311].
TMCO1 interacts with PPP1R13L (BioGRID) [PMID 35121659]; PPP2R1A (BioGRID) [PMID 26344197]; PRKAG1 (BioGRID) [PMID 31900314]; PSEN1 (IntAct/BioGRID) [PMID 25959826]; PTPN1 (BioGRID) [PMID 32877691]; PXMP2 (BioGRID) [PMID 34079125]; RAB14 (BioGRID) [PMID 35271311]; RAB1A (BioGRID) [PMID 26344197]; RAB1B (BioGRID) [PMID 26344197]; RAB3B (BioGRID) [PMID 34079125]; RAB5C (BioGRID) [PMID 34079125]; RAB5IF (BioGRID) [PMID 35271311]; RAB7A (BioGRID) [PMID 34432599]; RAC1 (IntAct/BioGRID) [PMID 31980649]; RAMP3 (BioGRID) [PMID 33961781]; RBM42 (BioGRID) [PMID 35271311]; RBM8A (BioGRID) [PMID 35271311]; RHOA (BioGRID) [PMID 31871319]; RHOB (BioGRID) [PMID 34079125]; RHOC (BioGRID) [PMID 31871319]; RHOV (BioGRID) [PMID 31871319]; RIGI (BioGRID) [PMID 32513696]; RMC1 (IntAct/BioGRID) [PMID 33144569]; RNF170 (BioGRID) [PMID 32614325]; RNF26 (BioGRID) [PMID 32614325].
TMCO1 interacts with RNF4 (BioGRID) [PMID 29180619]; RPL17 (BioGRID) [PMID 32820719]; RPN1 (BioGRID) [PMID 26344197]; RPN2 (BioGRID) [PMID 34079125]; RPS10 (BioGRID) [PMID 22939629]; S1PR1 (BioGRID) [PMID 33961781]; S1PR4 (BioGRID) [PMID 33961781]; SEC61A1 (BioGRID) [PMID 32820719]; SEC61B (BioGRID) [PMID 32788342, 34079125]; SEC62 (BioGRID) [PMID 34079125]; SERINC1 (BioGRID) [PMID 22939629]; SLC1A1 (BioGRID) [PMID 33961781]; SLC22A18 (BioGRID) [PMID 33961781]; SLC25A3 (BioGRID) [PMID 26344197]; SLC2A1 (BioGRID) [PMID 33961781]; SLC39A4 (BioGRID) [PMID 33961781]; SPPL2B (BioGRID) [PMID 33961781]; SRSF5 (BioGRID) [PMID 22939629]; SSR1 (BioGRID) [PMID 34079125]; SSR3 (BioGRID) [PMID 26344197]; ST7 (BioGRID) [PMID 29395067]; STAU1 (BioGRID) [PMID 36232890]; STIM1 (BioGRID) [PMID 34079125]; STX4 (BioGRID) [PMID 34079125]; STX7 (BioGRID) [PMID 34079125].
TMCO1 interacts with SYNGR1 (BioGRID) [PMID 33961781]; SYP (BioGRID) [PMID 33961781]; TCTN2 (IntAct/BioGRID) [PMID 26638075]; TCTN3 (IntAct/BioGRID) [PMID 26638075]; TMBIM4 (IntAct) [PMID 17353931]; TMED10 (BioGRID) [PMID 35271311]; TMEM106B (BioGRID) [PMID 33545068]; TMEM147 (BioGRID) [PMID 32820719]; TMEM184A (BioGRID) [PMID 33961781]; TMEM63A (BioGRID) [PMID 33961781]; TMEM63B (IntAct/BioGRID) [PMID 26496610]; TMT1A (BioGRID) [PMID 34079125]; TRIM25 (BioGRID) [PMID 29117863]; TRIM28 (BioGRID) [PMID 29955894]; TRIM67 (BioGRID) [PMID 36215168]; UFL1 (BioGRID) [PMID 32807901]; UNC93B1 (BioGRID) [PMID 21903422]; UQCRC2 (BioGRID) [PMID 26344197]; UQCRQ (BioGRID) [PMID 26344197]; VAPA (BioGRID) [PMID 35271311]; VHL (IntAct) [PMID 17353931]; VIPR1 (BioGRID) [PMID 33961781]; VIRMA (BioGRID) [PMID 29507755]; VSIG4 (BioGRID) [PMID 33961781]; YIPF5 (IntAct/BioGRID) [PMID 26496610].
TMCO1 interacts with ZRANB1 (BioGRID) [PMID 35944360].
TMCO1 is in a complex with RAB5IF (IntAct) [PMID 14681455, 32820719, 36261522].